GO term: enamel mineralization
Species: Homo sapiens
Database: Gene Ontology annotations
Description: The process in which calcium salts, mainly carbonated hydroxyapatite, are deposited in tooth enamel.
Identifier: GO:0070166
Parent terms: is a tooth mineralization; part of amelogenesis
Aspect: biological process
Evidence codes: IBA biological aspect of ancestor; IEA electronic annotation; IMP mutant phenotype; ISS sequence or structural similarity; TAS traceable author statement

Genes annotated directly (7):
- FAM20C (FAM20C golgi associated secretory pathway kinase): involved in, IBA
- TBX1 (T-box transcription factor 1): involved in, ISS
- AMELX (amelogenin X-linked): involved in, IMP PMID:1916828; ISS (occurs in ameloblast; part of amelogenesis); IBA; IEA
- FAM20A (FAM20A golgi associated secretory pathway pseudokinase): involved in, IMP PMID:21549343; IMP PMID:21990045; IMP PMID:23468644; IBA
- SLC24A4 (solute carrier family 24 member 4): acts upstream of, TAS PMID:27752731
- STIM1 (stromal interaction molecule 1): involved in, IMP PMID:24621671
- AMELY (amelogenin Y-linked): involved in, IBA
